Relations of Homo sapiens WDFY1 in curated interaction databases, through Pathway Commons

WDFY1 interacts with ALDOC (BioGRID) [PMID 26344197]; AP2M1 (BioGRID) [PMID 35831314]; ATG14 (BioGRID) [PMID 33961781]; ATG9A (BioGRID) [PMID 34369648]; BMERB1 (IntAct/BioGRID) [PMID 28514442, 33961781]; CCDC88C (IntAct/BioGRID) [PMID 28514442, 33961781]; CCNB2 (IntAct/BioGRID) [PMID 28514442, 33961781]; CGAS (BioGRID) [PMID 30471916]; CIAO3 (IntAct/BioGRID) [PMID 28514442, 33961781]; COX5B (BioGRID) [PMID 26344197]; DDB1 (BioGRID) [PMID 36103833]; EGR1 (IntAct/BioGRID) [PMID 28514442]; EHD1 (BioGRID) [PMID 26344197]; ELAVL1 (BioGRID) [PMID 19322201]; FAHD2A (BioGRID) [PMID 26344197]; FAM219A (IntAct/BioGRID) [PMID 26186194, 28514442, 33961781]; FH (BioGRID) [PMID 26344197]; GDI1 (BioGRID) [PMID 26344197]; GNG2 (BioGRID) [PMID 33961781]; GOLM1 (IntAct) [PMID 27569582]; GPR37 (IntAct/BioGRID) [PMID 28514442, 33961781]; HACL1 (BioGRID) [PMID 26344197]; HMMR (IntAct/BioGRID) [PMID 28514442, 33961781]; KCTD21 (IntAct/BioGRID) [PMID 28514442, 33961781]; L3HYPDH (BioGRID) [PMID 22939629].
WDFY1 interacts with LAMP2 (BioGRID) [PMID 36103833]; LHX6 (BioGRID) [PMID 26186194]; MYLIP (IntAct/BioGRID) [PMID 28514442, 33961781]; NTPCR (BioGRID) [PMID 35831314]; NUDCD1 (IntAct) [PMID 29021621]; NUDT1 (BioGRID) [PMID 33961781]; OSGEP (BioGRID) [PMID 33961781]; PLOD1 (BioGRID) [PMID 35831314]; PRKN (BioGRID) [PMID 35256949, 35509820]; RAB11A (BioGRID) [PMID 35271311]; RAB7A (BioGRID) [PMID 35271311]; S1PR2 (IntAct/BioGRID) [PMID 28514442, 33961781]; SCAMP1 (BioGRID) [PMID 35271311]; SCAMP2 (BioGRID) [PMID 35271311]; SEC13 (BioGRID) [PMID 35831314]; SEC31A (BioGRID) [PMID 35831314]; SEPTIN11 (BioGRID) [PMID 35271311]; SEPTIN2 (BioGRID) [PMID 35271311]; SHFL (BioGRID) [PMID 33961781]; SIRT5 (IntAct/BioGRID) [PMID 28514442, 33961781]; SNX1 (BioGRID) [PMID 26344197]; SNX2 (BioGRID) [PMID 26344197]; STBD1 (IntAct/BioGRID) [PMID 26186194, 28514442, 33961781]; STX7 (BioGRID) [PMID 35271311]; TLR3 (BioGRID) [PMID 25736436].
WDFY1 interacts with TMEM123 (IntAct/BioGRID) [PMID 26186194, 28514442, 33961781]; TPD52L2 (BioGRID) [PMID 26344197]; TRIM67 (BioGRID) [PMID 36215168]; TSPAN6 (BioGRID) [PMID 33961781]; TXNL4A (BioGRID) [PMID 22939629]; UBQLN1 (BioGRID) [PMID 22939629]; VAMP2 (IntAct/BioGRID) [PMID 28514442, 33961781, 35271311]; VAMP3 (IntAct/BioGRID) [PMID 28514442, 33961781, 35271311]; VAMP8 (BioGRID) [PMID 35271311]; VPS28 (BioGRID) [PMID 35271311]; ZRANB1 (BioGRID) [PMID 35944360].